# Laryngeal benign neoplasm

Organism: Homo sapiens
Source: miEAA, MNDR precursor

microRNAs (529):
hsa-let-7a-1, hsa-let-7a-2, hsa-let-7a-3, hsa-let-7b, hsa-let-7c, hsa-let-7d, hsa-let-7e, hsa-let-7f-1, hsa-let-7f-2, hsa-let-7g, hsa-let-7i, hsa-mir-1-1, hsa-mir-1-2, hsa-mir-100, hsa-mir-101-1, hsa-mir-101-2, hsa-mir-103a-1, hsa-mir-103a-2, hsa-mir-103b-1, hsa-mir-103b-2, hsa-mir-105-1, hsa-mir-105-2, hsa-mir-106a, hsa-mir-106b, hsa-mir-107,
hsa-mir-10a, hsa-mir-10b, hsa-mir-1179, hsa-mir-1181, hsa-mir-1183, hsa-mir-1202, hsa-mir-1207, hsa-mir-122, hsa-mir-1224, hsa-mir-1227, hsa-mir-1228, hsa-mir-1229, hsa-mir-1231, hsa-mir-1233-1, hsa-mir-1233-2, hsa-mir-1234, hsa-mir-124-1, hsa-mir-124-2, hsa-mir-124-3, hsa-mir-1245a, hsa-mir-1245b, hsa-mir-1246, hsa-mir-1249, hsa-mir-1256, hsa-mir-1258,
hsa-mir-125a, hsa-mir-125b-1, hsa-mir-125b-2, hsa-mir-126, hsa-mir-1260a, hsa-mir-1266, hsa-mir-127, hsa-mir-1271, hsa-mir-1273c, hsa-mir-1275, hsa-mir-128-1, hsa-mir-128-2, hsa-mir-1285-1, hsa-mir-1285-2, hsa-mir-1286, hsa-mir-129-1, hsa-mir-129-2, hsa-mir-1290, hsa-mir-1293, hsa-mir-1296, hsa-mir-1297, hsa-mir-1299, hsa-mir-1301, hsa-mir-1302-1, hsa-mir-1302-2,
hsa-mir-1302-3, hsa-mir-1302-4, hsa-mir-1302-5, hsa-mir-1302-6, hsa-mir-1302-7, hsa-mir-1302-8, hsa-mir-1303, hsa-mir-1305, hsa-mir-130a, hsa-mir-130b, hsa-mir-132, hsa-mir-1322, hsa-mir-1323, hsa-mir-133a-1, hsa-mir-133a-2, hsa-mir-133b, hsa-mir-134, hsa-mir-135a-1, hsa-mir-135a-2, hsa-mir-135b, hsa-mir-136, hsa-mir-137, hsa-mir-138-1, hsa-mir-138-2, hsa-mir-139,
hsa-mir-140, hsa-mir-141, hsa-mir-142, hsa-mir-143, hsa-mir-144, hsa-mir-145, hsa-mir-1469, hsa-mir-146a, hsa-mir-146b, hsa-mir-1471, hsa-mir-147a, hsa-mir-147b, hsa-mir-148a, hsa-mir-148b, hsa-mir-149, hsa-mir-150, hsa-mir-151a, hsa-mir-151b, hsa-mir-152, hsa-mir-153-1, hsa-mir-153-2, hsa-mir-154, hsa-mir-155, hsa-mir-15a, hsa-mir-15b,
hsa-mir-16-1, hsa-mir-16-2, hsa-mir-17, hsa-mir-181a-1, hsa-mir-181a-2, hsa-mir-181b-1, hsa-mir-181b-2, hsa-mir-181c, hsa-mir-181d, hsa-mir-182, hsa-mir-1827, hsa-mir-183, hsa-mir-184, hsa-mir-185, hsa-mir-186, hsa-mir-187, hsa-mir-188, hsa-mir-18a, hsa-mir-18b, hsa-mir-1909, hsa-mir-190a, hsa-mir-190b, hsa-mir-191, hsa-mir-1915, hsa-mir-192,
hsa-mir-193a, hsa-mir-193b, hsa-mir-194-1, hsa-mir-194-2, hsa-mir-195, hsa-mir-196a-1, hsa-mir-196a-2, hsa-mir-196b, hsa-mir-197, hsa-mir-198, hsa-mir-199a-1, hsa-mir-199a-2, hsa-mir-199b, hsa-mir-19a, hsa-mir-19b-1, hsa-mir-19b-2, hsa-mir-200a, hsa-mir-200b, hsa-mir-200c, hsa-mir-202, hsa-mir-204, hsa-mir-205, hsa-mir-206, hsa-mir-208a, hsa-mir-208b,
hsa-mir-20a, hsa-mir-20b, hsa-mir-21, hsa-mir-210, hsa-mir-211, hsa-mir-2110, hsa-mir-212, hsa-mir-214, hsa-mir-215, hsa-mir-216a, hsa-mir-216b, hsa-mir-217, hsa-mir-218-1, hsa-mir-218-2, hsa-mir-22, hsa-mir-221, hsa-mir-222, hsa-mir-223, hsa-mir-224, hsa-mir-2355, hsa-mir-23a, hsa-mir-23b, hsa-mir-24-1, hsa-mir-24-2, hsa-mir-25,
hsa-mir-26a-1, hsa-mir-26a-2, hsa-mir-26b, hsa-mir-27a, hsa-mir-27b, hsa-mir-28, hsa-mir-2861, hsa-mir-296, hsa-mir-297, hsa-mir-298, hsa-mir-299, hsa-mir-29a, hsa-mir-29b-1, hsa-mir-29b-2, hsa-mir-29c, hsa-mir-300, hsa-mir-301a, hsa-mir-301b, hsa-mir-302a, hsa-mir-302b, hsa-mir-302c, hsa-mir-302d, hsa-mir-302e, hsa-mir-302f, hsa-mir-30a,
hsa-mir-30b, hsa-mir-30c-1, hsa-mir-30c-2, hsa-mir-30d, hsa-mir-30e, hsa-mir-31, hsa-mir-3130-1, hsa-mir-3130-2, hsa-mir-3148, hsa-mir-3151, hsa-mir-3163, hsa-mir-3179-1, hsa-mir-3179-2, hsa-mir-3179-3, hsa-mir-3186, hsa-mir-3196, hsa-mir-32, hsa-mir-320a, hsa-mir-320b-1, hsa-mir-320b-2, hsa-mir-320c-1, hsa-mir-320c-2, hsa-mir-320d-1, hsa-mir-320d-2, hsa-mir-320e,
hsa-mir-323a, hsa-mir-323b, hsa-mir-324, hsa-mir-325, hsa-mir-326, hsa-mir-328, hsa-mir-329-1, hsa-mir-329-2, hsa-mir-330, hsa-mir-331, hsa-mir-335, hsa-mir-337, hsa-mir-338, hsa-mir-339, hsa-mir-33a, hsa-mir-33b, hsa-mir-340, hsa-mir-342, hsa-mir-345, hsa-mir-346, hsa-mir-34a, hsa-mir-34b, hsa-mir-34c, hsa-mir-361, hsa-mir-362,
hsa-mir-363, hsa-mir-365a, hsa-mir-365b, hsa-mir-367, hsa-mir-369, hsa-mir-370, hsa-mir-371a, hsa-mir-372, hsa-mir-373, hsa-mir-374a, hsa-mir-374b, hsa-mir-375, hsa-mir-376a-1, hsa-mir-376a-2, hsa-mir-376b, hsa-mir-376c, hsa-mir-377, hsa-mir-378a, hsa-mir-378b, hsa-mir-378c, hsa-mir-378d-1, hsa-mir-378d-2, hsa-mir-378e, hsa-mir-378f, hsa-mir-378g,
hsa-mir-378h, hsa-mir-378i, hsa-mir-379, hsa-mir-381, hsa-mir-382, hsa-mir-383, hsa-mir-384, hsa-mir-3940, hsa-mir-409, hsa-mir-410, hsa-mir-411, hsa-mir-421, hsa-mir-422a, hsa-mir-423, hsa-mir-424, hsa-mir-425, hsa-mir-4257, hsa-mir-429, hsa-mir-4306, hsa-mir-431, hsa-mir-432, hsa-mir-433, hsa-mir-448, hsa-mir-449a, hsa-mir-449b,
hsa-mir-449c, hsa-mir-450a-1, hsa-mir-450a-2, hsa-mir-450b, hsa-mir-451a, hsa-mir-451b, hsa-mir-452, hsa-mir-454, hsa-mir-455, hsa-mir-483, hsa-mir-484, hsa-mir-485, hsa-mir-487a, hsa-mir-487b, hsa-mir-488, hsa-mir-489, hsa-mir-490, hsa-mir-491, hsa-mir-492, hsa-mir-493, hsa-mir-494, hsa-mir-495, hsa-mir-497, hsa-mir-498, hsa-mir-499a,
hsa-mir-499b, hsa-mir-500a, hsa-mir-500b, hsa-mir-501, hsa-mir-502, hsa-mir-503, hsa-mir-504, hsa-mir-505, hsa-mir-506, hsa-mir-507, hsa-mir-508, hsa-mir-509-1, hsa-mir-509-2, hsa-mir-509-3, hsa-mir-510, hsa-mir-512-1, hsa-mir-512-2, hsa-mir-513a-1, hsa-mir-513a-2, hsa-mir-513b, hsa-mir-513c, hsa-mir-514a-1, hsa-mir-514a-2, hsa-mir-514a-3, hsa-mir-515-1,
hsa-mir-515-2, hsa-mir-516a-1, hsa-mir-516a-2, hsa-mir-516b-1, hsa-mir-516b-2, hsa-mir-517a, hsa-mir-517c, hsa-mir-518a-1, hsa-mir-518a-2, hsa-mir-518b, hsa-mir-518c, hsa-mir-518e, hsa-mir-518f, hsa-mir-519a-1, hsa-mir-519a-2, hsa-mir-519b, hsa-mir-519c, hsa-mir-519d, hsa-mir-519e, hsa-mir-520a, hsa-mir-520b, hsa-mir-520c, hsa-mir-520d, hsa-mir-520e, hsa-mir-520f,
hsa-mir-520g, hsa-mir-520h, hsa-mir-521-1, hsa-mir-521-2, hsa-mir-522, hsa-mir-523, hsa-mir-524, hsa-mir-525, hsa-mir-526a-1, hsa-mir-526a-2, hsa-mir-526b, hsa-mir-527, hsa-mir-532, hsa-mir-539, hsa-mir-542, hsa-mir-544a, hsa-mir-544b, hsa-mir-548a-1, hsa-mir-548a-2, hsa-mir-548a-3, hsa-mir-548b, hsa-mir-548c, hsa-mir-548d-1, hsa-mir-548d-2, hsa-mir-550a-1,
hsa-mir-550a-2, hsa-mir-550a-3, hsa-mir-550b-1, hsa-mir-550b-2, hsa-mir-551a, hsa-mir-552, hsa-mir-557, hsa-mir-561, hsa-mir-564, hsa-mir-567, hsa-mir-569, hsa-mir-570, hsa-mir-571, hsa-mir-572, hsa-mir-574, hsa-mir-575, hsa-mir-577, hsa-mir-583, hsa-mir-584, hsa-mir-590, hsa-mir-591, hsa-mir-592, hsa-mir-593, hsa-mir-595, hsa-mir-596,
hsa-mir-598, hsa-mir-599, hsa-mir-601, hsa-mir-602, hsa-mir-603, hsa-mir-605, hsa-mir-608, hsa-mir-610, hsa-mir-612, hsa-mir-614, hsa-mir-615, hsa-mir-616, hsa-mir-617, hsa-mir-621, hsa-mir-622, hsa-mir-624, hsa-mir-625, hsa-mir-628, hsa-mir-629, hsa-mir-630, hsa-mir-632, hsa-mir-633, hsa-mir-636, hsa-mir-637, hsa-mir-638,
hsa-mir-640, hsa-mir-642a, hsa-mir-642b, hsa-mir-646, hsa-mir-647, hsa-mir-648, hsa-mir-650, hsa-mir-652, hsa-mir-655, hsa-mir-657, hsa-mir-658, hsa-mir-659, hsa-mir-660, hsa-mir-661, hsa-mir-663a, hsa-mir-663b, hsa-mir-668, hsa-mir-671, hsa-mir-675, hsa-mir-7-1, hsa-mir-7-2, hsa-mir-7-3, hsa-mir-708, hsa-mir-711, hsa-mir-718,
hsa-mir-744, hsa-mir-758, hsa-mir-760, hsa-mir-765, hsa-mir-766, hsa-mir-767, hsa-mir-873, hsa-mir-874, hsa-mir-885, hsa-mir-9-1, hsa-mir-9-2, hsa-mir-9-3, hsa-mir-922, hsa-mir-92a-1, hsa-mir-92a-2, hsa-mir-92b, hsa-mir-93, hsa-mir-933, hsa-mir-938, hsa-mir-941-1, hsa-mir-941-3, hsa-mir-941-4, hsa-mir-942, hsa-mir-944, hsa-mir-95,
hsa-mir-96, hsa-mir-98, hsa-mir-99a, hsa-mir-99b
